GO term: Sin3-type complex
Species: Drosophila melanogaster
Database: Gene Ontology annotations
Description: Any of a number of evolutionarily conserved histone deacetylase complexes (HDACs) containing a core consisting of a paired amphipathic helix motif protein (e.g. Sin3p in S. cerevisiae, Pst1 in S. pombe or Sin3A in mammals) at least one class I histone deacetylase (e.g. Rpd3p in S. cerevisiae, Clr6 in S. pombe, or HDAC1 and HDAC2 in mammals), and at least one WD40 repeat protein (e.g. Ume1p in S. cerevisiae, Prw1 in S. pombe, or RbAp46 and RbAp48 in mammals). These complexes also contain a variable number of other proteins that direct histone binding, DNA binding, or add other functionality to the complex.
Identifier: GO:0070822
Parent terms: is a histone deacetylase complex; part of nuclear chromosome; part of chromatin
Aspect: cellular component
Evidence codes: IBA biological aspect of ancestor; IDA direct assay; ISS sequence or structural similarity; NAS non-traceable author statement

Genes annotated directly (12):
- Brms1 (BRMS1 transcriptional repressor): part of, IDA PMID:20566628; IBA
- Caf1-55 (Chromatin assembly factor 1, p55 subunit): part of, IDA PMID:20566628
- CG14220 (uncharacterized protein): part of, IDA PMID:20566628; IBA
- CG15356 (uncharacterized protein): part of, IDA PMID:20566628
- CG3815 (uncharacterized protein): part of, IDA PMID:20566628; IBA
- CG44774 (uncharacterized protein): part of, ISS; IBA
- CG7379 (uncharacterized protein): part of, IDA PMID:20566628; IBA
- HDAC1 (Histone deacetylase 1): part of, NAS PMID:11080159; IDA PMID:20566628
- htk (hat-trick): part of, IDA PMID:20566628
- Kdm5 (Lysine demethylase 5): part of, IDA PMID:20566628
- Sap130 (Sin3A-associated protein 130): part of, IDA PMID:20566628; IBA
- Sin3A (Sin3A): part of, IDA PMID:20566628; IBA
